Transcription factor: MECP2 (methyl-CpG binding protein 2)
Species: Homo sapiens
Database: ChEA3, GTEx co-expression library
Content: the 300 genes whose expression follows the factor's most closely across GTEx samples

Co-expressed genes (300):
CBX7, EZH1, TNRC6C, PHF2, ZNF34, ZBTB4, LYPLA1, KMT2A, DTX3, POU6F1, KIAA1614, EIF5A, AKT3, CROCCP3, ZNF333, SLC26A10P, GPRASP1, MARF1, ZDHHC17, PSMB7, RBFOX2, TSPYL3, UCHL3, ARHGEF25, LINC01772,
TRPC1, RTL5, GLRX3, TIMM13, POU2F1, NSD3, TOMM22, SKI, MTCH2, MBD5, TERF1, ZNF37BP, MAP3K12, CDS2, WAC, ZCCHC18, ADD1, NBEA, TUFM, DIXDC1, ATP8B2, JADE2, PTCHD1, DBI, ARHGEF17,
ZNF532, AJM1, CCNI, ZC3H12B, LRCH3, ZNF781, DHX32, ZNF337, VPS25, ITPR1, ZSCAN26, PIGN, ICA1L, ZNF767P, SEPTIN7P2, FAM66C, AFF3, ILF2, ADK, USP20, PPP1R14B, LRCH2, RUNX1T1, NRXN3, INPP4A,
ZNF615, CUX1, VAMP4, TRIM3, BICRAL, NLGN2, PCDHB18P, ARMCX4, FRRS1, SSBP2, PGAP2, ZNF540, SLC45A1, SEM1, EIF6, PRUNE2, UBAC2, CDK7, IGSF9B, KIDINS220, ZNF549, TRMT10B, ZNF25, POLR3B, TTC28-AS1,
ZNF835, TMEM41A, ZDHHC5, PSMA4, ZNF142, MPHOSPH8, PIGF, BBS1, INTS7, ATN1, TMCO1, HECTD2, CNOT11, GSS, PLCB4, RNF146, ZNF445, PRORP, EZH2, TRANK1, MGST2, CHIC1, GEN1, SARM1, NCAM1-AS1,
ZNF512, GARNL3, PCDHB10, PTRHD1, BCL9, ZFP2, SYNE1, MPDU1, BICD1, C1QBP, UNG, VPS11, TLCD1, CRTC3, LINC00304, SLC35A4, ACTL6A, RNASEH2C, RARS1, ERG28, PSMA5, RPL26L1, L1CAM, PSMA6, PRRT2,
SLC25A27, ZDHHC15, ALG3, ASH1L, ANKRD6, SEC22C, LINC01278, ZSCAN18, ZNF493, PGBD1, SALL2, SERBP1, PCIF1, MICAL3, GAR1, SQLE, RMI2, DCAF13, FDFT1, ESRP2, BCLAF3, LACTB2, MRPL42, MRPL51, NRIP2,
RCC1, DGKE, TRIM52, FAXC, ZNF248, TXNDC16, ARVCF, MCM4, STAP2, ZMYND11, MRPS16, POGZ, TXNDC17, APTX, RRAGB, ZNF660, LSM4, MRPL3, MICU3, LEO1, TFG, ZNF528, UMPS, GALNT1, MTCL2,
KCND1, PPP1CA, CERS5, CPTP, AGO3, FGFR1, COX20, PYM1, PCDHA2, MRPL37, WSCD2, HECTD4, GSTZ1, RUSC2, LUC7L3, MRPL13, COX16, DIP2C, CBLC, APRT, SF3B5, TMEM134, NXT2, MAPK13, SETBP1,
ARPC5L, NAA20, COASY, PCDHA3, CTC1, MXD4, AFF2, SRSF9, PNISR, PTBP2, SLC36A4, MVK, ZNF471, UBAP1L, RAB11A, JAZF1, DGKG, CCT5, GNB5, ZBED8, ZNF483, OXSM, ZNF286B, CPLANE1, PPP2R5B,
ZNF461, CPSF3, PHC1, NRF1, PKD1, ZNF517, HNRNPA1L2, ZNF510, LMAN2, ZNF740, SMARCC2, SEC31B, AHCY, MPDZ, KCTD5, MGME1, ARB2A, RAB9B, EPC2, APBB1, TEX264, ZKSCAN8, CADPS2, KLHDC1, PPA2,
ZFPM2, EMSY, NRAS, SKOR1, PLEKHJ1, RBSN, ZC4H2, PRRC2B, COG1, TNFSF12, C20orf203, GGH, ZNRF2, INPP5B, MTFR1, LINC02145, TENM1, CIAPIN1, UNKL, SENP7, GPR173, RREB1, SAFB2, TNRC18, SLC61A1
